ZNF789 (zinc finger protein 789)
Homo sapiens, ChEA3 tissue library, breast

Content: genes co-expressed with the factor in samples of this tissue

Co-expressed genes (300):
SCAI, EP400P1, GABPB2, AGO3, SLC35E3, ZNF891, TYW5, TRIM52, MDM4, GTF2IRD2, MTO1, CROCCP3, ZFP14, ARSG, LRIG2, SCAND2P, HINFP, RNF115, AP000347.2, SPRYD4, METTL2B, ZNF283, MAPKAPK5, NPIPB4, ABHD18,
RP11-33B1.1, IDO2, MORN3, MRNIP, ZNF383, C2orf81, HEMK1, RP11-252A24.2, RPS6KA5, ZNF793, MPV17L, ZNF8, ZNF430, CA5A, ZBTB25, ZNF814, LINC02210, ZNF397, POLR2J3, CHST12, TMEM116, MSH5, CASTOR3P, C2orf92, CFLAR,
ZNF321P, N4BP2L2, MITD1, ZNG1A, SPDYE16, HELB, ZNF766, XPNPEP3, USP8, GK5, RP11-111M22.2, ZNF37BP, ZNF674, CNR2, CSPG4P12, HYKK, KIAA2012, ZNF708, SNX29P2, CTD-2245F17.3, SLC71A3P, ZNF726, ACOT11, FRRS1L, IPO5P1,
ORAI2, C5AR2, RAD51D, SLC25A16, SWSAP1, ZNF714, ZNF850, THAP6, BMS1P1, ENOSF1, MMS22L, ZNF785, NIBAN3, DAPK2, ZNF506, PSPN, DMAC2L, C2CD3, CRYBB2P1, CACNG8, TVP23C, DUSP28, CCDC125, ACOXL, NPAP1,
AICDA, DLEU1, SPACA6, ZNF445, NANOG, STAG3L3, ATXN3, LRRC57, ZNF713, ZNF875, PLCXD1, FAM227A, TSLIG3C, CYB5R5, TMEM266, CCDC30, PAPOLG, CCDC32, PEAK1, GEMIN6, DHODH, ZNF619, ABRAXAS1, CHFR, GPR82,
WDR17, NOPCHAP1, ACSF3, ZNF154, PAAF1, ATF7IP2, ZNF483, UBN2, HAUS3, XRCC2, TRMT9B, ALG11, ANKRD44, KCTD19, ZNF765, CHST6, ZNF829, SPEF2, ZNF250, GTF2IRD2B, GOLGA2P5, RABL2A, RPAIN, ZNF665, UQCRHL,
PCBD2, WHAMM, NRDE2, TRIM66, PLA2G4C, SHPRH, ASPA, PCDHGA8, OLA1P3, POLR1HASP, SMG1P7, FRK, OPA3, CLK3, SANBR, GATAD1, NOL9, RNF125, SIRT5, PTPN7, CASP16P, SLC35A3, ZNF440, AP4S1, PPP5D1P,
RP11-307A17.2, INTS6, ZNF90P3, ZNF385C, TCF23, AC156455.2, DACT3, TPM3P9, PIGP, MEIOC, RDH13, NFX1, RPAP2, ASB3, ZNF556, SLC16A10, RSRP1, CLEC2D, PTGES3L, DRAXIN, CA5B, KPNA5, ZNF562, NCBP3, CATSPERG,
ZNF519, RP3-449O17.1, NMNAT1, CLNK, MCF2L2, DNASE1, CYP3A5, C17orf75, SLC24A4, ASB18, CERS5, TTC16, TMEM192, SETDB2, PCDHGB8P, AP006285.1, AP006285.2, ZNF546, ZNF566, FAM153B, BCAS4, RP11-504P24.3, ZDHHC24, SEC14L6, CIBAR1P2,
C6orf163, OR7D2, ZNF791, SAG, PROSER3, ZNF37A, AFG3L1P, IZUMO1, ZYG11A, DIP2A, CENATAC, RP11-849H4.2, HAP1, CFAP221, ATP6V0A2, ZNF347, ZNG1F, IBA57, P2RX4, INTU, PHC3, ANKLE1, DDX50P1, PRR23C, MAGEB10,
CTD-2521M24.4, MTRFR, SZT2, RASEF, SLC27A5, ZNF233, MIPOL1, CYSLTR1, NPHP3, POU5F2, ZNF442, CYP20A1, SFI1, BCLAF3, KLRD1, IRGQ, TIGD1, RPL32P3, FGF13, ODF2L, ACBD7, YIPF4, DRC8, AC016712.1, SMAD2,
ATP6AP1L, ZNF439, EXOSC6, ZNF554, SLC25A34, CCDC150, CCDC66, INPP5B, GVQW1, LRCH3, SV2C, HUNK, MPLKIP, ARL17B, RNF207, KIAA1958, ZNF567, LRTOMT, COQ4, TPTE2P2, MORC4, CRYZL1, ZNF844, C15orf40, ZNF549
